Organism: Rattus norvegicus
Source: Rat Genome Database disease ontology annotations
Evidence codes: ISO sequence orthology

Genes annotated directly (1):
- Xk (X-linked Kx blood group antigen, Kell and VPS13A binding protein): ISO from CTD; ISO from OMIM; ISO from ClinVar PMID:11761473

Disease: McLeod syndrome
A neuroacanthocytosis characterized by absence of red blood cell Kx antigen, weak expression of Kell red blood cell antigens, acanthocytosis, compensated hemolysis, and involuntary movements that has material basis in mutation in XK on chromosome Xp21.1.
Identifier: DOID:0112107
Synonyms: MCLDS; McLeod neuroacanthocytosis syndrome; McLeod phenotype; McLeod syndrome with chronic granulomatous disease; McLeod syndrome with or without chronic granulomatous disease; Neuroacanthocytosis, McLeod Type
Parent terms: is a X-linked monogenic disease; is a neuroacanthocytosis
